microRNA set: G protein-coupled adenosine receptor activity (GO:0001609)
Species: Mus musculus
Database: miEAA, GO Annotations indirect mature

microRNAs (5):
- mmu-miR-15a-5p
- mmu-miR-425-5p
- mmu-miR-297a-5p
- mmu-miR-1192
- mmu-miR-495-3p
